malonyl-CoA catabolic process
Dictyostelium discoideum, Gene Ontology annotations

The chemical reactions and pathways resulting in the breakdown of malonyl-CoA, the S-malonyl derivative of coenzyme A.

Identifier: GO:2001294
Synonyms: malonyl-CoA breakdown; malonyl-CoA catabolism; malonyl-CoA degradation
Parent terms: is a sulfur compound catabolic process; is a purine-containing compound catabolic process; is a nucleoside phosphate catabolic process; is a malonyl-CoA metabolic process
Aspect: biological process
Evidence codes: IBA biological aspect of ancestor

Genes annotated directly (1):
- DDB_G0290089 (hypothetical protein): involved in, IBA
